2-isopropylmalate synthase activity
Candida tropicalis MYA-3404, Gene Ontology annotations

Catalysis of the reaction: 3-methyl-2-oxobutanoate + acetyl-CoA + H2O = (2S)-2-isopropylmalate + CoA + H+.

Identifier: GO:0003852
Parent terms: is a acyltransferase activity, acyl groups converted into alkyl on transfer
Aspect: molecular function
Evidence codes: IEA electronic annotation

Genes annotated directly (2):
- LEU42 (Leu42p): enables, IEA
- LEU4 (2-isopropylmalate synthase): enables, IEA
